Transcription factor: E2F1 (E2F transcription factor 1)
Organism: Homo sapiens
Source: TFLink, small- and large-scale evidence (part 2 of 5)

Targets, continued:
CTSH, CTSK, CTSL, CTSO, CTSV, CTSZ, CTTN, CTTNBP2, CTTNBP2NL, CTU1, CTU2, CTXN1, CTXN2, CTXN3, CUBN, CUEDC1, CUEDC2, CUL1, CUL2, CUL3, CUL4A, CUL4B, CUL5, CUL7, CUL9,
CUTA, CUTC, CUX1, CUZD1, CWC15, CWC22, CWC25, CWC27, CWF19L1, CWF19L2, CWH43, CX3CL1, CX3CR1, CXADR, CXCL1, CXCL12, CXCL14, CXCL16, CXCL17, CXCL2, CXCL3, CXCL6, CXCL8, CXCL9, CXCR2,
CXCR4, CXorf38, CXorf58, CXXC1, CXXC4, CXXC5, CYB561, CYB561A3, CYB561D1, CYB561D2, CYB5A, CYB5B, CYB5D1, CYB5D2, CYB5R1, CYB5R2, CYB5R3, CYB5R4, CYB5R5, CYBA, CYBB, CYBC1, CYBRD1, CYC1, CYCS,
CYFIP1, CYFIP2, CYGB, CYLC2, CYLD, CYP11A1, CYP19A1, CYP1A1, CYP1B1, CYP20A1, CYP24A1, CYP26A1, CYP26B1, CYP26C1, CYP27B1, CYP2A7, CYP2C8, CYP2D6, CYP2D7, CYP2E1, CYP2J2, CYP2R1, CYP2S1, CYP2U1, CYP2W1,
CYP39A1, CYP3A43, CYP3A5, CYP46A1, CYP4A11, CYP4F11, CYP4F12, CYP4F2, CYP4F22, CYP4F3, CYP4F8, CYP4V2, CYP4Z1, CYP51A1, CYREN, CYRIA, CYRIB, CYSLTR2, CYSRT1, CYSTM1, CYTH1, CYTH2, CYTH3, CYTH4, CYTIP,
CYYR1, CZIB, D2HGDH, DAAM1, DAAM2, DAB1, DAB2, DAB2IP, DACH1, DACH2, DACT1, DACT3, DAD1, DAG1, DAGLA, DAGLB, DALRD3, DAND5, DAO, DAP, DAP3, DAPK1, DAPK2, DAPK3, DAPP1,
DARS1, DARS2, DAW1, DAXX, DAZAP1, DAZAP2, DAZL, DBF4, DBF4B, DBI, DBN1, DBNDD1, DBNDD2, DBNL, DBP, DBR1, DBT, DBX2, DCAF1, DCAF10, DCAF11, DCAF12, DCAF13, DCAF15, DCAF16,
DCAF17, DCAF4, DCAF5, DCAF6, DCAF7, DCAF8, DCAKD, DCANP1, DCBLD1, DCBLD2, DCC, DCD, DCDC2, DCDC2B, DCHS1, DCK, DCLK1, DCLK2, DCLK3, DCLRE1A, DCLRE1B, DCLRE1C, DCN, DCP1A, DCP1B,
DCP2, DCPH1, DCPS, DCST2, DCSTAMP, DCTD, DCTN1, DCTN2, DCTN3, DCTN4, DCTN5, DCTN6, DCTPP1, DCUN1D1, DCUN1D2, DCUN1D3, DCUN1D4, DCUN1D5, DCXR, DDA1, DDAH1, DDAH2, DDB1, DDB2, DDC,
DDHD1, DDHD2, DDI2, DDIAS, DDIT3, DDIT4, DDIT4L, DDN, DDO, DDOST, DDR1, DDR2, DDRGK1, DDX1, DDX10, DDX11, DDX17, DDX18, DDX19A, DDX19B, DDX20, DDX21, DDX23, DDX24, DDX25,
DDX27, DDX28, DDX31, DDX39A, DDX39B, DDX3X, DDX3Y, DDX41, DDX42, DDX43, DDX46, DDX47, DDX49, DDX5, DDX50, DDX51, DDX52, DDX53, DDX54, DDX55, DDX56, DDX59, DDX6, DDX60, DDX60L,
DEAF1, DECR1, DECR2, DEDD, DEDD2, DEF6, DEF8, DEFA3, DEFB115, DEFB121, DEFB129, DEFB132, DEGS1, DEGS2, DEK, DELE1, DELEC1, DEMA1, DENND10, DENND11, DENND1A, DENND1B, DENND1C, DENND2A, DENND2B,
DENND2C, DENND2D, DENND3, DENND4A, DENND4B, DENND4C, DENND5A, DENND5B, DENND6A, DENND6B, DENR, DEPDC1, DEPDC1B, DEPDC4, DEPDC5, DEPDC7, DEPP1, DEPTOR, DERA, DERL1, DERL2, DERL3, DERPC, DESI1, DESI2,
DET1, DEUP1, DEXI, DFFA, DFFB, DGAT1, DGAT2, DGAT2L6, DGCR2, DGCR6L, DGCR8, DGKA, DGKB, DGKD, DGKE, DGKG, DGKH, DGKI, DGKQ, DGKZ, DGLUCY, DGUOK, DHCR24, DHCR7, DHDDS,
DHDH, DHFR, DHFR2, DHH, DHODH, DHPS, DHRS1, DHRS11, DHRS12, DHRS13, DHRS2, DHRS3, DHRS4, DHRS4L2, DHRS7, DHRS7B, DHRS9, DHRSX, DHTKD1, DHX15, DHX16, DHX29, DHX30, DHX32, DHX33,
DHX34, DHX35, DHX36, DHX37, DHX38, DHX40, DHX57, DHX8, DHX9, DIABLO, DIAPH1, DIAPH2, DIAPH3, DICER1, DIDO1, DIMT1, DIO1, DIO2, DIO3, DIP2A, DIP2B, DIP2C, DIP2C-AS1, DIPK1A, DIPK1B,
DIPK1C, DIPK2A, DIRAS1, DIRAS2, DIRAS3, DIS3, DIS3L, DIS3L2, DISC1, DISP1, DISP2, DISP3, DIXDC1, DKC1, DKK1, DKK2, DKK3, DKKL1, DLAT, DLC1, DLD, DLEC1, DLEU1, DLG1, DLG2,
DLG3, DLG4, DLG5, DLGAP1, DLGAP2, DLGAP3, DLGAP4, DLGAP5, DLK2, DLL1, DLL3, DLL4, DLST, DLX1, DLX2, DLX3, DLX4, DLX5, DLX6, DMAC2, DMAC2L, DMAP1, DMBX1, DMC1, DMD,
DMGDH, DMKN, DMP1, DMPK, DMRT1, DMRT2, DMRT3, DMRTA1, DMTF1, DMTN, DMWD, DMXL1, DMXL2, DNA2, DNAAF1, DNAAF10, DNAAF11, DNAAF19, DNAAF2, DNAAF3, DNAAF4, DNAAF5, DNAAF6, DNAAF8, DNAAF9,
DNAH1, DNAH10, DNAH11, DNAH12, DNAH14, DNAH17, DNAH2, DNAH3, DNAH5, DNAH6, DNAH7, DNAH8, DNAH9, DNAI1, DNAI2, DNAI3, DNAI4, DNAI7, DNAJA1, DNAJA2, DNAJA3, DNAJA4, DNAJB1, DNAJB11, DNAJB12,
DNAJB13, DNAJB14, DNAJB2, DNAJB4, DNAJB5, DNAJB6, DNAJB8, DNAJB9, DNAJC1, DNAJC10, DNAJC11, DNAJC12, DNAJC13, DNAJC14, DNAJC15, DNAJC16, DNAJC17, DNAJC18, DNAJC19, DNAJC2, DNAJC21, DNAJC22, DNAJC24, DNAJC25, DNAJC25-GNG10,
DNAJC27, DNAJC28, DNAJC3, DNAJC30, DNAJC4, DNAJC5, DNAJC5B, DNAJC5G, DNAJC6, DNAJC7, DNAJC8, DNAJC9, DNAL1, DNAL4, DNALI1, DNASE1, DNASE1L1, DNASE1L2, DNASE1L3, DNASE2, DND1, DNER, DNHD1, DNLZ, DNM1,
DNM1L, DNM2, DNM3, DNMBP, DNMT1, DNMT3A, DNMT3B, DNPEP, DNPH1, DNTTIP1, DNTTIP2, DOC2A, DOC2B, DOCK1, DOCK10, DOCK11, DOCK2, DOCK3, DOCK4, DOCK5, DOCK6, DOCK7, DOCK8, DOCK8-AS1, DOCK9,
DOHH, DOK1, DOK3, DOK4, DOK5, DOK6, DOK7, DOLK, DOLPP1, DONSON, DOP1A, DOP1B, DORIP1, DOT1L, DPAGT1, DPCD, DPEP1, DPEP2, DPEP2NB, DPEP3, DPF1, DPF2, DPF3, DPH1, DPH2,
DPH3, DPH5, DPH6, DPH7, DPM1, DPM2, DPM3, DPP10, DPP3, DPP4, DPP6, DPP7, DPP8, DPP9, DPPA4, DPRX, DPT, DPY19L1, DPY19L2, DPY19L3, DPY19L4, DPY30, DPYD, DPYS, DPYSL2,
DPYSL3, DPYSL4, DPYSL5, DQX1, DR1, DRAM1, DRAM2, DRAP1, DRAXIN, DRC1, DRC10, DRC12, DRC3, DRC4, DRC5, DRC7, DRC8, DRC9, DRD1, DRD2, DRD5, DRG1, DRG2, DROSHA, DRP2,
DSC2, DSC3, DSCAM, DSCAML1, DSCC1, DSCR4, DSCR8, DSE, DSEL, DSG2, DSN1, DSP, DST, DSTN, DSTYK, DTD1, DTD2, DTL, DTNA, DTNB, DTNBP1, DTWD1, DTWD2, DTX1, DTX2,
DTX3, DTX3L, DTX4, DTYMK, DUS1L, DUS2, DUS3L, DUS4L, DUSP1, DUSP10, DUSP11, DUSP12, DUSP13B, DUSP14, DUSP15, DUSP16, DUSP18, DUSP19, DUSP2, DUSP22, DUSP23, DUSP28, DUSP29, DUSP3, DUSP4,
DUSP5, DUSP6, DUSP7, DUSP8, DUSP9, DUT, DVL1, DVL2, DVL3, DXO, DYDC1, DYDC2, DYM, DYNC1H1, DYNC1I1, DYNC1I2, DYNC1LI1, DYNC1LI2, DYNC2H1, DYNC2I1, DYNC2I2, DYNC2LI1, DYNLL1, DYNLL2, DYNLRB1,
DYNLRB2, DYNLT1, DYNLT2, DYNLT2B, DYNLT3, DYNLT4, DYNLT5, DYRK1A, DYRK1B, DYRK2, DYRK3, DYRK4, DYSF, DZANK1, DZIP1, DZIP1L, DZIP3, E2F1, E2F2, E2F3, E2F4, E2F5, E2F6, E2F7, E2F8,
E4F1, EAF1, EAF2, EAPP, EARS2, EBAG9, EBF1, EBF2, EBF3, EBF4, EBI3, EBNA1BP2, EBP, EBPL, ECD, ECE1, ECE2, ECH1, ECHDC1, ECHDC2, ECHDC3, ECHS1, ECI1, ECI2, ECM1,
ECPAS, ECSCR, ECSIT, ECT2, ECT2L, EDA, EDA2R, EDAR, EDARADD, EDC3, EDC4, EDEM1, EDEM2, EDEM3, EDF1, EDIL3, EDN1, EDN2, EDN3, EDNRB, EDRF1, EEA1, EED, EEF1A1, EEF1A2,
EEF1AKMT1, EEF1AKMT2, EEF1AKMT3, EEF1AKMT4, EEF1AKMT4-ECE2, EEF1B2, EEF1D, EEF1E1, EEF1E1-BLOC1S5, EEF1G, EEF2, EEF2K, EEF2KMT, EEFSEC, EEIG1, EEIG2, EEPD1, EFCAB10, EFCAB11, EFCAB12, EFCAB13, EFCAB14, EFCAB3, EFCAB5, EFCAB6,
EFCAB7, EFCAB8, EFCC1, EFEMP1, EFEMP2, EFHB, EFHC1, EFHC2, EFHD1, EFHD2, EFL1, EFNA1, EFNA2, EFNA3, EFNA4, EFNA5, EFNB1, EFNB2, EFNB3, EFR3A, EFR3B, EFS, EFTUD2, EGF, EGFL7,
EGFL8, EGFLAM, EGFR, EGLN1, EGLN2, EGLN3, EGR1, EGR2, EGR3, EGR4, EHBP1, EHBP1L1, EHD1, EHD2, EHD3, EHD4, EHF, EHHADH, EHMT1, EHMT2, EI24, EID1, EID2, EID2B, EID3,
EIF1, EIF1AD, EIF1AX, EIF1AY, EIF1B, EIF2A, EIF2AK1, EIF2AK2, EIF2AK3, EIF2AK4, EIF2B1, EIF2B2, EIF2B3, EIF2B4, EIF2B5, EIF2D, EIF2S1, EIF2S2, EIF2S3, EIF3A, EIF3B, EIF3C, EIF3CL, EIF3D, EIF3E,
EIF3F, EIF3G, EIF3H, EIF3I, EIF3J, EIF3K, EIF3L, EIF3M, EIF4A1, EIF4A2, EIF4A3, EIF4B, EIF4E, EIF4E1B, EIF4E2, EIF4E3, EIF4EBP1, EIF4EBP2, EIF4EBP3, EIF4ENIF1, EIF4G1, EIF4G2, EIF4G3, EIF4H, EIF5,
EIF5A, EIF5A2, EIF5B, EIF6, EIPR1, ELAC1, ELAC2, ELANE, ELAPOR1, ELAPOR2, ELAVL1, ELAVL2, ELAVL3, ELAVL4, ELF1, ELF2, ELF3, ELF4, ELF5, ELFN2, ELK1, ELK3, ELK4, ELL, ELL2,
ELL3, ELMO1, ELMO2, ELMO3, ELMOD1, ELMOD2, ELMOD3, ELN, ELOA, ELOB, ELOC, ELOF1, ELOVL1, ELOVL2, ELOVL3, ELOVL4, ELOVL5, ELOVL6, ELOVL7, ELP1, ELP2, ELP3, ELP4, ELP5, ELP6,
EMB, EMC1, EMC10, EMC2, EMC3, EMC4, EMC6, EMC7, EMC8, EMC9, EMD, EME1, EME2, EMG1, EMID1, EMILIN1, EMILIN2, EMILIN3, EML1, EML2, EML3, EML4, EML5, EML6, EMP1,
EMP2, EMP3, EMSY, EMX1, EMX2, EN1, EN2, ENAH, ENAM, ENC1, ENDOD1, ENDOG, ENDOV, ENG, ENGASE, ENHO, ENKD1, ENKUR, ENO1, ENO2, ENO3, ENO4, ENOPH1, ENOSF1, ENOX1,
ENOX2, ENPEP, ENPP1, ENPP3, ENPP4, ENPP5, ENPP6, ENSA, ENTHD1, ENTPD1, ENTPD2, ENTPD3, ENTPD4, ENTPD5, ENTPD6, ENTPD7, ENTPD8, ENTR1, ENTREP1, ENTREP2, ENTREP3, ENY2, EOGT, EOLA1, EOLA2,
EOMES, EP300, EP400, EP400P1, EPAS1, EPB41, EPB41L1, EPB41L2, EPB41L3, EPB41L4A, EPB41L4B, EPB41L5, EPC1, EPC2, EPCAM, EPDR1, EPG5, EPGN, EPHA1, EPHA10, EPHA2, EPHA3, EPHA4, EPHA5, EPHA6,
EPHA7, EPHB1, EPHB2, EPHB3, EPHB4, EPHB6, EPHX1, EPHX2, EPHX4, EPM2A, EPM2AIP1, EPN1, EPN2, EPN3, EPO, EPOP, EPOR, EPPK1, EPRS1, EPS15, EPS15L1, EPS8, EPS8L1, EPS8L2, EPS8L3,
EPSTI1, ERAL1, ERAP1, ERAP2, ERBB2, ERBB3, ERBB4, ERBIN, ERC1, ERC2, ERCC1, ERCC2, ERCC3, ERCC4, ERCC5, ERCC6, ERCC6L, ERCC6L2, ERCC8, EREG, ERF, ERFE, ERFL, ERG, ERG28,
ERGIC1, ERGIC2, ERGIC3, ERH, ERI1, ERI2, ERI3, ERICH1, ERICH2, ERICH5, ERICH6, ERICH6B, ERLEC1, ERLIN1, ERLIN2, ERLN, ERMAP, ERMARD, ERMN, ERMP1, ERN1, ERN2, ERO1A, ERO1B, ERP27,
ERP29, ERP44, ERRFI1, ERV3-1, ERVK3-1, ERVMER34-1, ERVW-1, ESAM, ESCO1, ESCO2, ESD, ESF1, ESPL1, ESPN, ESPNL, ESR1, ESR2, ESRP1, ESRP2, ESRRA, ESRRB, ESRRG, ESS2, ESYT1, ESYT2,
ESYT3, ETAA1, ETF1, ETFA, ETFB, ETFBKMT, ETFDH, ETFRF1, ETHE1, ETNK1, ETNK2, ETNPPL, ETS1, ETS2, ETV1, ETV2, ETV3, ETV4, ETV5, ETV6, ETV7, EVA1A, EVA1B, EVA1C, EVC,
EVC2, EVI2A, EVI5, EVI5L, EVL, EVPL, EVPLL, EWSR1, EXD1, EXD2, EXD3, EXO1, EXO5, EXOC1, EXOC1L, EXOC2, EXOC3, EXOC3L1, EXOC3L2, EXOC3L4, EXOC4, EXOC5, EXOC6, EXOC6B, EXOC7,
EXOC8, EXOG, EXOSC1, EXOSC10, EXOSC2, EXOSC3, EXOSC4, EXOSC5, EXOSC6, EXOSC7, EXOSC8, EXOSC9, EXPH5, EXT1, EXT2, EXTL1, EXTL2, EXTL3, EYA1, EYA2, EYA3, EYA4, EYS, EZH1, EZH2,
EZR, F10, F11R, F12, F2, F2R, F2RL1, F3, F7, F8, F8A1, FA2H, FAABTP, FAAH, FAAH2, FAAP100, FAAP20, FAAP24, FABP1, FABP3, FABP5, FABP6, FADD, FADS1, FADS2,
FADS3, FAF1, FAF2, FAH, FAHD1, FAHD2A, FAHD2B, FAIM, FAIM2, FAM107A, FAM107B, FAM110A, FAM110B, FAM110C, FAM111A, FAM111B, FAM114A1, FAM114A2, FAM117A, FAM117B, FAM120A, FAM120AOS, FAM120B, FAM120C, FAM124A,
FAM124B, FAM131A, FAM131B, FAM131C, FAM133A, FAM133B, FAM135A, FAM135B, FAM13A, FAM13B, FAM13C, FAM149A, FAM149B1, FAM151B, FAM156A, FAM161A, FAM161B, FAM162A, FAM162B, FAM163B, FAM167A, FAM168A, FAM168B, FAM169A, FAM169BP,
FAM170A, FAM171A1, FAM171A2, FAM171B, FAM174A, FAM174B, FAM174C, FAM177A1, FAM177B, FAM178B, FAM180A, FAM181B, FAM182B, FAM184A, FAM184B, FAM185A, FAM186A, FAM187A, FAM193A, FAM193B, FAM199X, FAM204A, FAM209A, FAM20A, FAM20B,
FAM20C, FAM216A, FAM216B, FAM217B, FAM218A, FAM219A, FAM219B, FAM220A, FAM221A, FAM221B, FAM222A, FAM222B, FAM227A, FAM227B, FAM228A, FAM228B, FAM229A, FAM229B, FAM234A, FAM234B, FAM237A, FAM240C, FAM241A, FAM241B, FAM24B,
FAM32A, FAM3A, FAM3B, FAM3C, FAM3D, FAM43A, FAM43B, FAM47E, FAM50A, FAM50B, FAM53A, FAM53B, FAM53C, FAM76A, FAM76B, FAM78A, FAM78B, FAM81A, FAM86B1, FAM86B2, FAM86C1P, FAM89A, FAM89B, FAM8A1, FAM91A1,
FAM9B, FAN1, FANCA, FANCB, FANCC, FANCD2, FANCD2OS, FANCE, FANCG, FANCI, FANCL, FANCM, FANK1, FAR1, FAR2, FARP1, FARP2, FARS2, FARSA, FARSB, FAS, FASLG, FASN, FASTK, FASTKD1,
FASTKD2, FASTKD3, FASTKD4, FASTKD5, FAT1, FAT3, FAT4, FAU, FAXC, FAXDC2, FBF1, FBH1, FBL, FBLIM1, FBLN1, FBLN2, FBLN5, FBLN7, FBN1, FBN2, FBN3, FBP1, FBP2, FBRS, FBRSL1,
FBXL12, FBXL13, FBXL14, FBXL15, FBXL16, FBXL17, FBXL18, FBXL19, FBXL2, FBXL20, FBXL3, FBXL4, FBXL5, FBXL6, FBXL7, FBXL8, FBXL9P, FBXO10, FBXO11, FBXO15, FBXO16, FBXO17, FBXO2, FBXO21, FBXO22,
FBXO24, FBXO25, FBXO27, FBXO28, FBXO3, FBXO30, FBXO31, FBXO32, FBXO33, FBXO34, FBXO36, FBXO38, FBXO39, FBXO4, FBXO41, FBXO42, FBXO43, FBXO44, FBXO45, FBXO46, FBXO47, FBXO48, FBXO5, FBXO6, FBXO7,
FBXO8, FBXO9, FBXW10, FBXW10B, FBXW11, FBXW2, FBXW4, FBXW5, FBXW7, FBXW8, FBXW9, FCER1A, FCER1G, FCF1, FCGR1A, FCGR2A, FCGRT, FCHO1, FCHO2, FCHSD1, FCHSD2, FCMR, FCN3, FCRL5, FCRL6,
FCRLB, FCSK, FDFT1, FDPS, FDX1, FDX2, FDXACB1, FDXR, FECH, FEM1A, FEM1B, FEM1C, FEN1, FER, FER1L5, FER1L6, FERMT1, FERMT2, FERMT3, FERRY3, FES, FETUB, FEV, FEZ1, FEZ2,
FEZF1, FEZF2, FFAR1, FFAR2, FFAR3, FFAR4, FGD1, FGD2, FGD3, FGD4, FGD5, FGD6, FGF1, FGF10, FGF11, FGF12, FGF13, FGF14, FGF18, FGF19, FGF2, FGF20, FGF22, FGF3, FGF5,
FGF6, FGF7, FGF8, FGF9, FGFBP2, FGFBP3, FGFR1, FGFR1OP2, FGFR2, FGFR3, FGFR4, FGFRL1, FGG, FGGY, FGL1, FGL2, FH, FHAD1, FHDC1, FHIP1A, FHIP1B, FHIP2A, FHIP2B, FHIT, FHL1,
FHL2, FHL3, FHL5, FHOD1, FHOD3, FIBCD1, FIBIN, FIBP, FICD, FIG4, FIGN, FIGNL1, FILIP1, FILIP1L, FIMP1, FIP1L1, FIRRM, FIS1, FITM1, FITM2, FIZ1, FJX1, FKBP10, FKBP11, FKBP14,
FKBP15, FKBP1A, FKBP1B, FKBP2, FKBP3, FKBP4, FKBP5, FKBP6, FKBP7, FKBP8, FKBP9, FKBPL, FKRP, FKTN, FLACC1, FLAD1, FLCN, FLI1, FLII, FLNA, FLNB, FLNC, FLOT1, FLOT2, FLRT1,
FLRT2, FLRT3, FLT1, FLT3, FLT3LG, FLT4, FLVCR1, FLVCR2, FLYWCH1, FLYWCH2, FMC1, FMN1, FMN2, FMNL1, FMNL2, FMNL3, FMO1, FMO3, FMO4, FMO5, FMOD, FMR1, FN1, FN3K, FN3KRP,
FNBP1, FNBP1L, FNBP4, FNDC1, FNDC10, FNDC11, FNDC3A, FNDC3B, FNDC4, FNDC5, FNDC8, FNIP1, FNIP2, FNTA, FNTB, FOCAD, FOLH1, FOLR3, FOS, FOSB, FOSL1, FOSL2, FOXA1, FOXA2, FOXA3,
FOXB2, FOXC1, FOXC2, FOXD1, FOXD2, FOXD3, FOXE1, FOXF1, FOXF2, FOXG1, FOXH1, FOXI2, FOXI3, FOXJ1, FOXJ2, FOXJ3, FOXK1, FOXK2, FOXL1, FOXL2, FOXL2NB, FOXM1, FOXN2, FOXN3, FOXN4,
FOXO1, FOXO3, FOXO4, FOXO6, FOXP1, FOXP2, FOXP4, FOXQ1, FOXRED1, FOXRED2, FOXS1, FPGS, FPGT, FPR1, FPR3, FRA10AC1, FRAS1, FRAT1, FRAT2, FREM1, FREM2, FREM3, FRG1, FRMD3, FRMD4A,
FRMD4B, FRMD5, FRMD6, FRMD8, FRMPD1, FRMPD2, FRRS1, FRS2, FRS3, FRY, FRYL, FRZB, FSAF1, FSCB, FSCN1, FSCN2, FSCN3, FSD1, FSD1L, FSHR, FSIP1, FSIP2, FST, FSTL1, FSTL3,
FSTL4, FSTL5, FTCD, FTCDNL1, FTH1, FTL, FTO, FTSJ1, FTSJ3, FUBP1, FUBP3, FUCA1, FUCA2, FUNDC1, FUNDC2, FUOM, FURIN, FUS, FUT2, FUT3, FUT4, FUT8, FUT9, FUZ, FXN,
FXR1, FXR2, FXYD2, FXYD3, FXYD4, FXYD5, FXYD6, FXYD7, FYB2, FYCO1, FYN, FYRD1, FYTTD1, FZD1, FZD10, FZD2, FZD3, FZD4, FZD5, FZD6, FZD7, FZD8, FZD9, FZR1, G0S2,
G2E3, G3BP1, G3BP2, G6PC1, G6PC3, G6PD, GAA, GAB1, GAB2, GAB3, GABARAP, GABARAPL1, GABARAPL2, GABBR1, GABBR2, GABPA, GABPB1, GABPB2, GABRA1, GABRA2, GABRA3, GABRA4, GABRA5, GABRB1, GABRB2,
GABRB3, GABRD, GABRE, GABRG3, GABRP, GABRQ, GABRR1, GABRR2, GAD1, GAD2, GADD45A, GADD45B, GADD45G, GADD45GIP1, GADL1, GAK, GAL, GAL3ST1, GAL3ST4, GALC, GALE, GALK1, GALK2, GALM, GALNS,
GALNT1, GALNT10, GALNT11, GALNT12, GALNT13, GALNT14, GALNT15, GALNT16, GALNT17, GALNT18, GALNT2, GALNT3, GALNT4, GALNT6, GALNT7, GALNT8, GALNT9, GALNTL6, GALR1, GALR2, GALT, GAMT, GAN, GANAB, GANC,
GAP43, GAPDH, GAPDHS, GAPT, GAPVD1, GAR1, GAREM1, GAREM2, GARIN1A, GARIN1B, GARIN2, GARIN5A, GARIN5B, GARNL3, GARRE1, GARS1, GART, GAS1, GAS2, GAS2L1, GAS2L2, GAS2L3, GAS6, GAS7, GASK1A,
GASK1B, GATA1, GATA2, GATA3, GATA4, GATA5, GATA6, GATAD1, GATAD2A, GATAD2B, GATB, GATC, GATD1, GATD3, GATD3B, GATM, GBA1, GBA2, GBE1, GBF1, GBP1, GBP2, GBP3, GBP5, GBX1,
GBX2, GCA, GCAT, GCC1, GCC2, GCDH, GCFC2, GCH1, GCHFR, GCK, GCKR, GCLC, GCLM, GCN1, GCNT1, GCNT2, GCNT3, GCNT7, GCSH, GDA, GDAP1, GDAP2, GDE1, GDF1, GDF11,
GDF15, GDF3, GDF5, GDF5-AS1, GDF6, GDF9, GDI1, GDI2, GDNF, GDPD1, GDPD2, GDPD3, GDPD4, GDPD5, GDPGP1, GEM, GEMIN2, GEMIN4, GEMIN5, GEMIN6, GEMIN7, GEMIN8, GEN1, GET1, GET3,
GET4, GFAP, GFER, GFI1, GFI1B, GFM1, GFM2, GFOD1, GFOD2, GFPT1, GFPT2, GFRA1, GFRA2, GFRA3, GFUS, GFY, GGA1, GGA2, GGA3, GGACT, GGCT, GGCX, GGH, GGN, GGNBP2,
GGPS1, GGT1, GGT5, GGT7, GGTLC1, GGTLC2, GH1, GH2, GHDC, GHITM, GHR, GHRH, GHRHR, GHRL, GHSR, GID4, GID8, GIGYF1, GIGYF2, GIMAP1, GIMAP2, GIMAP6, GIMAP8, GIN1, GINM1,
GINS1, GINS2, GINS3, GINS4, GIPC1, GIPC2, GIPC3, GIPR, GIT1, GIT2, GJA1, GJA10, GJA3, GJB1, GJB2, GJB3, GJB5, GJB6, GJC1, GJC3, GK, GK5, GKAP1, GLA, GLB1,
GLB1L, GLB1L2, GLB1L3, GLCCI1, GLCE, GLDC, GLDN, GLE1, GLG1, GLI1, GLI2, GLI3, GLI4, GLIPR1, GLIPR1L1, GLIPR1L2, GLIPR2, GLIS1, GLIS2, GLIS3, GLMN, GLMP, GLO1, GLOD4, GLOD5,
GLP2R, GLRA1, GLRA2, GLRA3, GLRB, GLRX, GLRX2, GLRX3, GLRX5, GLS, GLS2, GLT1D1, GLT6D1, GLT8D1, GLT8D2, GLTP, GLUD1, GLUD2, GLUL, GLYAT, GLYATL1, GLYATL2, GLYCTK, GLYR1, GM2A,
GMCL1, GMDS, GMEB1, GMEB2, GMFB, GMFG, GMIP, GML, GMNC, GMNN, GMPPA, GMPPB, GMPR, GMPR2, GMPS, GNA11, GNA12, GNA13, GNA14, GNA15, GNAI1, GNAI2, GNAI3, GNAL, GNAO1,
GNAQ, GNAS, GNAT1, GNAT2, GNAZ, GNB1, GNB1L, GNB2, GNB3, GNB4, GNB5, GNE, GNG10, GNG11, GNG12, GNG13, GNG2, GNG3, GNG4, GNG5, GNG7, GNGT1, GNGT2, GNL1, GNL2,
GNL3, GNL3L, GNMT, GNPAT, GNPDA1, GNPDA2, GNPNAT1, GNPTAB, GNPTG, GNS, GOLGA1, GOLGA2, GOLGA3, GOLGA4, GOLGA5, GOLGA6A, GOLGA6D, GOLGA6L2, GOLGA6L7, GOLGA7, GOLGA7B, GOLGA8A, GOLGA8B, GOLGB1, GOLIM4,
GOLM1, GOLM2, GOLPH3, GOLPH3L, GOLT1A, GOLT1B, GON4L, GON7, GOPC, GORAB, GORASP1, GORASP2, GOSR1, GOSR2, GOT1, GOT2, GP5, GP6, GP9, GPA33, GPAA1, GPALPP1, GPAM, GPANK1, GPAT2,
GPAT3, GPAT4, GPATCH11, GPATCH2, GPATCH2L, GPATCH3, GPATCH4, GPATCH8, GPBP1, GPBP1L1, GPC1, GPC2, GPC3, GPC4, GPC5, GPC6, GPCPD1, GPD1, GPD1L, GPD2, GPER1, GPHA2, GPHB5, GPHN, GPHRA,
GPHRB, GPI, GPIHBP1, GPKOW, GPLD1, GPM6A, GPM6B, GPN1, GPN2, GPN3, GPNMB, GPR107, GPR108, GPR12, GPR132, GPR135, GPR137, GPR137B, GPR137C, GPR139, GPR143, GPR146, GPR148, GPR149, GPR153,
GPR155, GPR156, GPR157, GPR158, GPR15LG, GPR160, GPR161, GPR162, GPR17, GPR173, GPR176, GPR180, GPR19, GPR20, GPR21, GPR27, GPR3, GPR32, GPR35, GPR37, GPR37L1, GPR39, GPR42, GPR50, GPR55,
GPR6, GPR61, GPR63, GPR68, GPR75, GPR78, GPR83, GPR85, GPR87, GPRASP1, GPRASP2, GPRASP3, GPRC5A, GPRC5B, GPRC5C, GPRC6A, GPRIN1, GPRIN2, GPS1, GPS2, GPSM1, GPSM2, GPSM3, GPT, GPT2,
GPX1, GPX2, GPX3, GPX4, GPX7, GPX8, GRAMD1A, GRAMD1B, GRAMD1C, GRAMD2A, GRAMD2B, GRAMD4, GRAP, GRAP2, GRB10, GRB14, GRB2, GRB7, GREB1, GREB1L, GREM1, GREM2, GREP1, GRHL1, GRHL2,
GRHL3, GRHPR, GRIA2, GRIA3, GRIA4, GRID1, GRID2, GRID2IP, GRIFIN, GRIK1, GRIK2, GRIK3, GRIK4, GRIK5, GRIN1, GRIN2A, GRIN2B, GRIN2C, GRIN3A, GRIN3B, GRINA, GRIP1, GRIP2, GRIPAP1, GRK1,
GRK2, GRK3, GRK4, GRK5, GRK6, GRM1, GRM2, GRM3, GRM4, GRM7, GRM8, GRN, GRPEL1, GRPEL2, GRPR, GRSF1, GRTP1, GRWD1, GSAP, GSC, GSDMA, GSDMB, GSDMC, GSDMD, GSDME,
GSE1, GSG1, GSG1L, GSK3A, GSK3B, GSKIP, GSN, GSPT1, GSR, GSS, GSTA1, GSTA2, GSTA4, GSTCD, GSTK1, GSTM1, GSTM2, GSTM3, GSTM4, GSTO1, GSTO2, GSTP1, GSTZ1, GSX1, GSX2,
GTF2A1, GTF2A1L, GTF2A2, GTF2B, GTF2E1, GTF2E2, GTF2F1, GTF2F2, GTF2H1, GTF2H2C, GTF2H3, GTF2H4, GTF2H5, GTF2I, GTF2IRD1, GTF2IRD2, GTF2IRD2B, GTF3A, GTF3C1, GTF3C2, GTF3C3, GTF3C4, GTF3C5, GTF3C6, GTPBP1,
GTPBP10, GTPBP2, GTPBP3, GTPBP4, GTPBP6, GTPBP8, GTSE1, GTSF1, GUCA1B, GUCA1C, GUCA2A, GUCA2B, GUCD1, GUCY1A1, GUCY1A2, GUCY1B1, GUCY2C, GUF1, GUK1, GULP1, GUSB, GVQW3, GXYLT1, GXYLT2, GYG1,
GYG2, GYPC, GYS1, GZF1, GZMH, GZMK, GZMM, H1-0, H1-1, H1-10, H1-2, H1-3, H1-4, H1-5, H1-6, H1-7, H2AC11, H2AC12, H2AC14, H2AC18, H2AC20, H2AC21, H2AC25, H2AC4, H2AC6,
H2AC7, H2AJ, H2AX, H2AZ1, H2AZ2, H2BC11, H2BC12, H2BC13, H2BC14, H2BC15, H2BC17, H2BC18, H2BC21, H2BC26, H2BC3, H2BC4, H2BC5, H2BC9, H2BW2, H3-3A, H3-4, H3-7, H3C1, H3C15, H4C1,
H4C7, H6PD, HAAO, HABP2, HABP4, HACD1, HACD2, HACD3, HACD4, HACE1, HACL1, HACL2, HADH, HADHA, HADHB, HAGH, HAGHL, HAMP, HAND1, HAND2, HAO1, HAP1, HAPLN1, HAPLN3, HAPLN4,
HAPSTR1, HARBI1, HARS1, HARS2, HAS1, HAS2, HAS3, HASPIN, HAT1, HAUS1, HAUS2, HAUS3, HAUS4, HAUS5, HAUS6, HAUS7, HAUS8, HAVCR2, HAX1, HBA1, HBE1, HBEGF, HBG2, HBM, HBP1,
HBQ1, HBS1L, HBZ, HCAR1, HCCS, HCFC1, HCFC1R1, HCFC2, HCK, HCLS1, HCN1, HCN2, HCN3, HCN4, HCRTR1, HCST, HDAC1, HDAC10, HDAC11, HDAC2, HDAC3, HDAC4, HDAC5, HDAC6, HDAC7,
HDAC8, HDAC9, HDC, HDDC2, HDDC3, HDGF, HDGFL1, HDGFL2, HDGFL3, HDHD2, HDHD3, HDHD5, HDIP1, HDLBP, HDX, HEATR1, HEATR3, HEATR4, HEATR5A, HEATR5B, HEATR6, HEBP1, HEBP2, HECA, HECTD1,
HECTD2, HECTD3, HECTD4, HECW1, HECW2, HEG1, HELB, HELLS, HELQ, HELT, HELZ, HELZ2, HEMGN, HEMK1, HEMK2, HENMT1, HEPACAM2, HEPH, HERC1, HERC2, HERC3, HERC4, HERC5, HERC6, HERPUD1,
HERPUD2, HES1, HES2, HES4, HES6, HES7, HESX1, HEXA, HEXB, HEXD, HEXIM1, HEXIM2, HEY1, HEY2, HEYL, HFE, HFM1, HGD, HGFAC, HGH1, HGS, HGSNAT, HHAT, HHATL, HHEX,
HHIP, HHIPL1, HHIPL2, HIBADH, HIBCH, HIC1, HIC2, HID1, HIF1A, HIF1AN, HIF3A, HIGD1A, HIGD1B, HIGD2A, HIGD2B, HIKESHI, HILPDA, HINFP, HINT1, HINT2, HINT3, HIP1, HIP1R, HIPK1, HIPK2,
HIPK3, HIRA, HIRIP3, HIVEP1, HIVEP2, HIVEP3, HJURP, HJV, HK1, HK2, HKDC1, HLA-A, HLA-B, HLA-C, HLA-DMA, HLA-DMB, HLA-DOA, HLA-DOB, HLA-DPA1, HLA-DPB1, HLA-DQA1, HLA-DRA, HLA-DRB1, HLA-F, HLCS,
HLF, HLTF, HLX, HM13, HMBOX1, HMBS, HMCES, HMCN1, HMCN2, HMG20A, HMG20B, HMGA1, HMGA2, HMGB1, HMGB2, HMGB3, HMGCL, HMGCLL1, HMGCR, HMGCS1, HMGN1, HMGN2, HMGN3, HMGN4, HMGN5,
HMGXB3, HMGXB4, HMMR, HMOX1, HMOX2, HMSD, HMX1, HMX2, HMX3, HNF1A, HNF1B, HNF4A, HNF4G, HNMT, HNRNPA0, HNRNPA1, HNRNPA2B1, HNRNPA3, HNRNPAB, HNRNPC, HNRNPD, HNRNPDL, HNRNPF, HNRNPH1, HNRNPH2,
HNRNPH3, HNRNPK, HNRNPL, HNRNPLL, HNRNPM, HNRNPR, HNRNPU, HNRNPUL1, HNRNPUL2, HNRNPUL2-BSCL2, HOATZ, HOGA1, HOMER1, HOMER2, HOMER3, HOMEZ, HOOK1, HOOK2, HOOK3, HOPX, HORMAD2, HOXA1, HOXA10, HOXA11, HOXA13,
HOXA2, HOXA3, HOXA4, HOXA5, HOXA6, HOXA7, HOXA9, HOXB1, HOXB13, HOXB2, HOXB3, HOXB5, HOXB6, HOXB8, HOXB9, HOXC10, HOXC12, HOXC13, HOXC4, HOXC5, HOXC6, HOXC8, HOXC9, HOXD1, HOXD10,
HOXD11, HOXD12, HOXD13, HOXD3, HOXD8, HOXD9, HP1BP3, HPCA, HPCAL1, HPCAL4, HPD, HPDL, HPF1, HPGD, HPN, HPRT1, HPS1, HPS3, HPS4, HPS5, HPS6, HPSE, HPSE2, HPX, HR,
HRAS, HRCT1, HRH1, HRH2, HRH3, HRH4, HRK, HRNR, HROB, HS1BP3, HS2ST1, HS3ST1, HS3ST2, HS3ST3A1, HS3ST3B1, HS3ST5, HS3ST6, HS6ST1, HS6ST3, HSBP1, HSBP1L1, HSCB, HSD11B1, HSD11B1L, HSD11B2,
HSD17B1, HSD17B10, HSD17B11, HSD17B12, HSD17B14, HSD17B2, HSD17B3, HSD17B4, HSD17B6, HSD17B7, HSD17B8, HSD3B1, HSD3B7, HSDL1, HSDL2, HSF1, HSF2, HSF2BP, HSF4, HSH2D, HSP90AA1, HSP90AB1, HSP90B1, HSPA12A, HSPA12B,
HSPA13, HSPA14, HSPA1A, HSPA1B, HSPA1L, HSPA2, HSPA4, HSPA4L, HSPA5, HSPA6, HSPA8, HSPA9, HSPB1, HSPB6, HSPB7, HSPB8, HSPB9, HSPBAP1, HSPBP1, HSPD1, HSPE1, HSPE1-MOB4, HSPG2, HSPH1, HTATIP2,
HTATSF1, HTD2, HTR1A, HTR1B, HTR1D, HTR1E, HTR1F, HTR2A, HTR3A, HTR5A, HTR6, HTR7, HTRA1, HTRA2, HTT, HUNK, HUS1, HUWE1, HVCN1, HYAL1, HYAL2, HYAL3, HYAL4, HYCC1, HYCC2,
HYDIN, HYI, HYKK, HYLS1, HYOU1, HYPK, IAH1, IAPP, IARS1, IARS2, IBA57, IBTK, ICA1, ICA1L, ICAM1, ICAM3, ICAM5, ICE1, ICE2, ICMT, ID1, ID2, ID3, ID4, IDE,
IDH1, IDH2, IDH3A, IDH3B, IDH3G, IDI1, IDNK, IDO1, IDS, IDUA, IER2, IER3, IER3IP1, IER5, IER5L, IFFO1, IFFO2, IFI16, IFI27L1, IFI27L2, IFI30, IFI35, IFI44, IFI6, IFIH1,
IFIT5, IFITM1, IFITM10, IFITM2, IFITM3, IFNAR1, IFNAR2, IFNB1, IFNG, IFNGR1, IFNGR2, IFNL1, IFNLR1, IFRD1, IFRD2, IFT122, IFT140, IFT172, IFT20, IFT22, IFT25, IFT27, IFT38, IFT43, IFT46,
IFT52, IFT54, IFT56, IFT57, IFT70A, IFT70B, IFT74, IFT80, IFT81, IFT88, IFTAP, IGBP1, IGDCC3, IGDCC4, IGF1, IGF1R, IGF2, IGF2BP1, IGF2BP2, IGF2BP3, IGF2R, IGFALS, IGFBP1, IGFBP2, IGFBP3,
IGFBP4, IGFBP5, IGFBP6, IGFBP7, IGFBPL1, IGFL1, IGFL2, IGFL3, IGFL4, IGFLR1, IGFN1, IGHD1-1, IGHD3-10, IGHD3-3, IGHD3-9, IGHE, IGHMBP2, IGHV1-24, IGHV1-3, IGHV1OR21-1, IGHV3-23, IGHV7-4-1, IGKC, IGKV3D-20, IGKV6D-41,
IGLC1, IGLC7, IGLJ1, IGLON5, IGLV1-36, IGLV1-40, IGLV1-44, IGLV1-47, IGLV1-51, IGLV10-54, IGLV2-33, IGLV2-8, IGLV3-19, IGLV3-21, IGLV3-22, IGLV3-25, IGLV5-45, IGLV5-48, IGLV6-57, IGLV8-61, IGLV9-49, IGSF1, IGSF10, IGSF11, IGSF22,
IGSF3, IGSF5, IGSF6, IGSF8, IGSF9, IGSF9B, IHH, IK, IKBIP, IKBKB, IKBKE, IKBKG, IKZF1, IKZF2, IKZF3, IKZF4, IKZF5, IL10, IL10RA, IL10RB, IL11, IL11RA, IL12A, IL12B, IL12RB1,
IL13RA1, IL15, IL15RA, IL16, IL17A, IL17C, IL17D, IL17RA, IL17RB, IL17RC, IL17RD, IL17RE, IL17REL, IL18, IL18BP, IL18R1, IL19, IL1A, IL1B, IL1R1, IL1R2, IL1RAP, IL1RAPL2, IL1RN, IL20,
IL20RA, IL20RB, IL21R, IL22RA1, IL23A, IL23R, IL24, IL25, IL26, IL27RA, IL2RB, IL31RA, IL32, IL33, IL34, IL36RN, IL4I1, IL4R, IL5, IL5RA, IL6, IL6R, IL6ST, IL7, IL7R,
IL9R, ILDR1, ILDR2, ILF2, ILF3, ILK, ILKAP, ILRUN, IMMP1L, IMMP2L, IMMT, IMP3, IMP4, IMPA1, IMPA2, IMPACT, IMPDH1, IMPDH2, IMPG1, IMPG2, INAFM1, INAFM2, INAVA, INCA1, INCENP,
INF2, ING1, ING2, ING3, ING4, ING5, INHA, INHBA, INHBB, INHBE, INIP, INKA1, INKA2, INO80, INO80B, INO80B-WBP1, INO80C, INO80D, INO80E, INPP1, INPP4A, INPP4B, INPP5A, INPP5B, INPP5E,
INPP5F, INPP5J, INPP5K, INPPL1, INSIG1, INSIG2, INSL6, INSM2, INSR, INSRR, INSYN1, INSYN2A, INSYN2B, INTS1, INTS10, INTS11, INTS12, INTS13, INTS14, INTS15, INTS2, INTS3, INTS4, INTS5, INTS6,
INTS6L, INTS7, INTS8, INTS9, INTU, INVS, IP6K1, IP6K2, IP6K3, IPCEF1, IPMK, IPO11, IPO13, IPO4, IPO5, IPO7, IPO8, IPO9, IPPK, IQANK1, IQCB1, IQCC, IQCE, IQCH, IQCJ,
IQCK, IQCN, IQGAP1, IQGAP2, IQGAP3, IQSEC1, IQSEC2, IQSEC3, IQUB, IRAG1, IRAG2, IRAK1, IRAK1BP1, IRAK2, IRAK3, IRAK4, IREB2, IRF1, IRF2, IRF2BP1, IRF2BP2, IRF2BPL, IRF3, IRF4, IRF5,
IRF6, IRF7, IRF8, IRF9, IRGQ, IRS1, IRS2, IRS4, IRX2, IRX2-DT, IRX3, IRX4, IRX5, IRX6, ISCA1, ISCA2, ISCU, ISG15, ISG20, ISG20L2, ISL1, ISL2, ISLR2, ISM1, ISM2
